Organism: Homo sapiens
Source: Harmonizome dataset GeneRIF Biological Term Annotations
Set type: biological term
Association: gene-biological term associations from literature-supported statements describing functions of genes
Measurement: association by literature curation

Genes (9):
DMC1, RAD51, ATRX, EME1, RECQL, BLM, MUS81, SSRP1, RAD54L

Gene list: rad54
